Organism: Mus musculus
Source: miEAA, miRPathDB GO Biological process mature

microRNAs (1):
mmu-miR-16-5p

microRNA set: positive regulation of lipophagy
